Disease: Charcot-Marie-Tooth disease type 4B1
Species: Mus musculus
Database: Alliance of Genome Resources disease annotations
Description: A Charcot-Marie-Tooth disease type 4 that has material basis in mutation in the gene encoding the myotubularin-related protein-2 (MTMR2).
Identifier: DOID:0110191
Synonyms: autosomal recessive Charcot-Marie-Tooth disease with focally folded myelin sheaths type 4B1; Charcot-Marie-Tooth disease, demyelinating, type 4B1; Charcot-Marie-Tooth disease, type 4B; Charcot-Marie-Tooth neuropathy, type 4B1; CMT4B; CMT4B1
Parent terms: is a Charcot-Marie-Tooth disease type 4; is a autosomal recessive disease
Evidence codes: IEA electronic annotation; TAS traceable author statement

Associated genes (3):
- Mtmr1 (myotubularin related protein 1): implicated via orthology, IEA based on mtm (Dme)
- Mtm1 (X-linked myotubular myopathy gene 1): implicated via orthology, IEA based on mtm (Dme)
- Mtmr2 (myotubularin related protein 2): implicated, TAS (Mtmr2<tm1Ueli>) PMID:16249189; TAS (Mtmr2<tm1.1Abol>) PMID:15557122 | implicated via orthology, IEA based on MTMR2 (Hsa), mtm (Dme)
